GO term: pre-mRNA catabolic process
Species: Drosophila melanogaster
Database: Gene Ontology annotations
Description: The chemical reactions and pathways resulting in the breakdown of the unspliced pre-mRNA (pre-messenger RNA).
Identifier: GO:1990261
Synonyms: pre-mRNA decay; unspliced RNA decay
Parent terms: is a RNA catabolic process
Aspect: biological process
Evidence codes: IGI genetic interaction; ISS sequence or structural similarity

Genes annotated directly (3):
- Zpr1 (Zpr1): involved in, ISS
- DIP1 (DISCO Interacting Protein 1): involved in, IGI with Son PMID:31730657
- Son (Son RNA binding protein): involved in, IGI with DIP1 PMID:31730657
